ZNF706 (zinc finger protein 706)
Homo sapiens, ChEA3 tissue library, brain

Content: genes co-expressed with the factor in samples of this tissue

Co-expressed genes (300):
RPS29P12, NDUFS5P2, RP3-481F12.1, GNG5P1, RP11-72J9.1, MED13P1, CTD-2200P10.3, ATP6V0CP2, RP5-1053E7.2, RP11-621K7.1, HSPE1P23, RP11-488I4.2, TRAJ8, RP11-586D5.3, KB-1073A2.1, KRTAP9-1, TRAJ52, RP11-753E22.2, AC074033.1, DNAJC19P3, RPL39P, AC127391.3, RP11-529J17.5, TRAJ43, TRAPPC2P7,
TRAJ30, TRAJ33, TRBJ1-3, RPL22P5, CH17-184J24.2, RPS29P13, TRGJP, TRAJ55, RP4-785J1.1, IGHV3OR16-13, TUBB4BP4, AC006386.1, AC012005.1, TRBV21-1, TRAPPC2P4, CTD-2324A24.2, GS1-115M3.4, RP11-290L1.7, TRAPPC2P5, RP11-567B20.1, CYCSP30, TIMM8BP1, ELOCP5, TRIM60P8Y, RP11-147B8.2,
RP1-169P22.2, RP11-530I17.2, IGHD3-10, RP11-626K17.2, IGHV1OR16-2, RP11-345I18.6, IGHEP1, ELOCP17, HSFY4P, SNRPGP7, RP11-790L1.3, AC009121.1, RP6-166C19.17, RP6-166C19.20, RBMY1KP, RP11-453N3.7, RP11-303G3.10, TSPY18P, TSPY19P, RPL12P50, REXO1L9P, CDY14P, CDY23P, RP3-380C13.2, HSFY6P,
RP11-313I2.8, AC018902.1, AC005042.1, AC006499.9, AC008622.1, AC010518.2, AC011380.1, AC012363.1, AC016734.1, AC022210.1, AC026449.1, AC055866.1, AC063956.1, AC063956.2, AC069499.1, AC073130.2, AC098784.1, AC104581.1, AC105009.1, AL135842.1, AL138751.1, AL158839.1, AL162426.1, AL356135.1, AP001888.1,
CH17-184J24.5, CR759815.1, CR847794.1, CT476828.15, CT476828.7, CT476828.8, GU182339.12, GU182339.6, GU182343.5, GU182347.12, GU182352.6, GU182354.3, GU182354.5, GU182358.3, IGHD1-1, IGHD1-14, IGHD1-20, IGHD1-26, IGHD1-7, IGHD1OR15-1A, IGHD1OR15-1B, IGHD2-15, IGHD2-2, IGHD2-21, IGHD2-8,
IGHD3-16, IGHD3-22, IGHD3-3, IGHD3-9, IGHD4-11, IGHD4-17, IGHD4-23, IGHD4-4, IGHD4OR15-4A, IGHD4OR15-4B, IGHD5-12, IGHD5-18, IGHD5-24, IGHD5-5, IGHD5OR15-5A, IGHD5OR15-5B, IGHD6-13, IGHD6-19, IGHD6-25, IGHD6-6, IGHD7-27, IGHVIII-22-2, MICG, NMTRS-TGA3-1, RP1-66C13.2,
RP11-145M9.2, RP11-157B13.10, RP11-324E6.8, RP11-467N20.8, RP4-655C5.7, RP6-166C19.18, RP6-166C19.23, TEX28P1, TEX28P2, TRBD1, TRDD1, TRDD2, TRDD3, USP9YP24, VN1R105P, WI2-1043J20.1, XXBAC-BCX105G6.11, ZNF736P12Y, GU182353.5, GU182355.5, IGHJ1P, CH17-60O17.1, IGHD2OR15-2A, IGHD2OR15-2B, IGLV3-30,
ELOCP12, ELOCP6, GU182360.3, HSFY7P, HSFY8P, RP11-1437A8.2, AL049872.1, RP11-473E1.1, RP11-586K12.7, RP11-564H18.1, KRTAP9-11P, AC007322.5, MTND1P1, IGKV2-36, RAB9AP1, RAB9AP3, RP11-395E19.5, RP11-432M8.4, KRT18P53, TRBJ2-1, MTND2P3, IGHVIII-67-3, ELOCP35, RP5-1021I20.7, CTD-3216D2.4,
LL22NC03-102D1.16, TSPY16P, IGHVIII-26-1, CH17-184J24.3, CH17-184J24.4, CH17-220P3.1, CH17-220P3.2, CH17-220P3.3, TRBJ1-4, GU182357.6, RPS29P28, RP11-434J24.3, PLCE1P1, RP11-736K12.1, RP11-651H2.1, RP11-468N14.3, RP11-366N18.5, IGHV1-68, RP11-147B8.3, MTND3P24, RP11-552E4.4, CT47A6, AC010518.3, IGHVII-65-1, RP11-373F14.1,
IGLJ4, RP11-726G23.6, ELOCP11, ELOCP16, RP11-32B5.4, PTMAP6, RP11-483E23.5, TSPY21P, RP11-163I18.2, CTHRC1P1, IGHVII-67-1, RFPL4AP7, AC010655.1, RP11-160K17.1, RP5-905H7.4, MRPS31P1, LCE3B, RP4-608O15.3, RP3-433G13.1, USP9YP16, RP11-467N20.11, RP11-677O4.5, AF196972.10, RP11-485B17.3, CTD-2230M5.1,
IGHD3OR15-3A, IGHD3OR15-3B, RP11-56L13.6, MTND3P3, AC004866.1, CT476828.1, CT476828.10, CT476828.12, CT476828.13, CT476828.14, CT476828.16, CT476828.17, CT476828.18, CT476828.19, CT476828.2, CT476828.23, CT476828.24, CT476828.25, CT476828.3, CT476828.4, CT476828.6, CT476828.9, USP9YP23, RP11-390C19.1, RP11-408E5.8,
RP11-373F14.2, IGKV2D-36, RP11-448N11.3, IGHJ3P, IGHV3-65, IGHJ2P, RP11-726G23.3, IGHV1OR16-4, AC009892.5, ELOCP15, ELOCP8, AC005176.1, RP1-249C1.1, AC078974.2, ABC12-47043100G14.2, MTND3P20, AC087651.1, GS1-388B5.8, RP11-76E17.1, IGHV1-14, ZYXP1, RP13-77O11.12, HPRT1P3, RP11-429G17.2, FABP5P13
